acute myeloid leukemia pathway
Rattus norvegicus, Rat Genome Database Pathway Ontology annotations

Acute myeloid leukemia is a common type of leukemia among adults. Abnormal cells are present inside the bone marrow that grow very vast and replace healthy blood cells. Several signaling pathways are disrupted and/or constitutively activated.

Identifier: PW:0000709
Parent terms: is a myeloid leukemia pathway
Evidence codes: IEA electronic annotation

Genes annotated directly: IEA from KEGG (55):
Akt1, Akt2, Akt3, Bad, Braf, Ccna1, Ccnd1, Cebpa, Chuk, Eif4ebp1, Flt3, Grb2, Hras, Ikbkb, Ikbkg, Jup, Kit, Kras, Lef1, Map2k1, Map2k2, Mapk1, Mapk3, Mtor, Myc,
Nfkb1, Nras, Pik3ca, Pik3cb, Pik3cd, Pik3r1, Pik3r2, Pik3r3, Pik3r5, Pim1, Pim2, Pml, Ppard, Raf1, Rara, Rela, Rps6kb1, Rps6kb2, Runx1, Runx1t1, Sos1, Sos2, Spi1, Stat3, Stat5a,
Stat5b, Tcf3, Tcf7, Tcf7l2, Zbtb16
